GO term: cholesterol homeostasis
Species: Drosophila melanogaster
Database: Gene Ontology annotations
Description: Any process involved in the maintenance of an internal steady state of cholesterol within an organism or cell.
Identifier: GO:0042632
Parent terms: is a sterol homeostasis
Aspect: biological process
Evidence codes: IBA biological aspect of ancestor; IEA electronic annotation; IGI genetic interaction; IMP mutant phenotype

Genes annotated directly (16):
- Tsc1 (Tsc1): involved in, IGI with gig PMID:27326933
- Akt (Akt kinase): involved in, IMP PMID:27326933
- Rheb (Ras homolog enriched in brain): involved in, IMP PMID:27326933
- Npc1b (Niemann-Pick type C-1b): involved in, IBA
- EcR (Ecdysone receptor): involved in, IMP PMID:27326933; IBA
- sit (stuck in traffic): involved in, IMP PMID:27326933
- Hr96 (Hormone receptor-like in 96): involved in, IMP PMID:22197324
- InR (Insulin-like receptor): involved in, IMP PMID:27326933
- GstE14 (Glutathione S transferase E14): involved in, IMP PMID:25300303; IMP (causally upstream of ecdysone biosynthetic process) PMID:25344753
- Npc1a (Niemann-Pick type C-1a): involved in, IBA
- gig (gigas): involved in, IGI with FB:FBgn0290397 PMID:27326933
- Lamtor1 (Late endosomal/lysosomal adaptor, MAPK and MTOR activator 1): involved in, IEA
- mag (magro): involved in, IMP PMID:22197324
- CG11069 (uncharacterized protein): involved in, IBA
- SNF4Agamma (SNF4/AMP-activated protein kinase gamma subunit): involved in, IMP PMID:12456644
- CG8112 (uncharacterized protein): involved in, IEA
